RAD21
Homo sapiens, Harmonizome dataset NURSA Protein-Protein Interactions

RAD21 homolog (S. pombe). The protein encoded by this gene is highly similar to the gene product of Schizosaccharomyces pombe rad21, a gene involved in the repair of DNA double-strand breaks, as well as in chromatid cohesion during mitosis. This protein is a nuclear phospho-protein, which becomes hyperphosphorylated in cell cycle M phase. The highly regulated association of this protein with mitotic chromatin specifically at the centromere region suggests its role in sister chromatid cohesion in mitotic cells. [provided by RefSeq, Jul 2008] (NCBI Entrez Gene Database, 5885)

Link: http://www.ncbi.nlm.nih.gov/gene/5885
Set type: interacting protein
Association: protein-protein associations by co-occurrence of proteins in complexes recovered using IP-MS
Measurement: protein complex by immuno-precipitation followed by mass spectrometry

Genes (3):
SMC1A, SRP68, STAG2
